microRNA set: COL16A1
Species: Homo sapiens
Database: miEAA, miRTarBase mature

microRNAs (1):
hsa-miR-181a-5p
